# gga-miR-1720-3p

Organism: Gallus gallus
Source: miRDB v6.0
Method: targets predicted by MirTarget, scored from 50 to 100; a score above 80 is most likely real

Predicted targets, score 80 to 90 (6):
- EIF4G2 (eukaryotic translation initiation factor 4 gamma 2)
- GAS6 (growth arrest specific 6)
- KCNQ1 (potassium voltage-gated channel subfamily Q member 1)
- REST (RE1 silencing transcription factor)
- TRMT61B (tRNA methyltransferase 61B)
- TSHZ3 (teashirt zinc finger homeobox 3)

Predicted targets, score 90 to 100 (2):
KTN1, ROR1

Transcript models since retired from RefSeq, score 80 or more (2):
XM_015286680 XM_015281573
